# GOMF_PHOSPHATIDYLINOSITOL_3_KINASE_ACTIVATOR_ACTIVITY

Organism: Homo sapiens
Source: MSigDB 2026.2.Hs, GO molecular function

phosphatidylinositol 3-kinase activator activity

Members (6):
- FLT3 (fms related receptor tyrosine kinase 3)
- PIK3R1 (phosphoinositide-3-kinase regulatory subunit 1)
- IRS2 (insulin receptor substrate 2)
- AGAP2 (ArfGAP with GTPase domain, ankyrin repeat and PH domain 2)
- PRKD1 (protein kinase D1)
- SH3GLB1 (SH3 domain containing GRB2 like, endophilin B1)

Exact source: GO:0141038
